Relations of Homo sapiens PCTP in MSigDB transcription factor motif sets, through Pathway Commons

PCTP has its expression controlled by CEBPA; CEBPB; LEF1; POU6F1.